# positive regulation of mitotic cell cycle phase transition

Organism: Homo sapiens
Source: Harmonizome dataset GO Biological Process Annotations
Set type: biological process
Association: gene-biological process associations from curated gene annotations
Measurement: association by literature curation

Any process that activates or increases the frequency, rate or extent of mitotic cell cycle phase transition. (Gene Ontology, GO_1901992)

Genes (45):
- AIF1 (allograft inflammatory factor 1)
- ANKRD17 (ankyrin repeat domain 17)
- ANXA1 (annexin A1)
- APEX1 (apurinic/apyrimidinic endodeoxyribonuclease 1)
- APP (amyloid beta precursor protein)
- BRD4 (bromodomain containing 4)
- CCND1 (cyclin D1)
- CDC45 (cell division cycle 45)
- CDC6 (cell division cycle 6)
- CDC7 (cell division cycle 7)
- CDK10 (cyclin dependent kinase 10)
- CDK4 (cyclin dependent kinase 4)
- CUL3 (cullin 3)
- CUL4A (cullin 4A)
- CUL4B (cullin 4B)
- CYP1A1 (cytochrome P450 family 1 subfamily A member 1)
- DBF4B (DBF4B-CDC7 kinase regulatory subunit)
- DDX3X (DEAD-box helicase 3 X-linked)
- DLGAP5 (DLG associated protein 5)
- ESPL1 (extra spindle pole bodies like 1, separase)
- KCNA5 (potassium voltage-gated channel subfamily A member 5)
- LSM10 (LSM10, U7 small nuclear RNA associated)
- LSM11 (LSM11, U7 small nuclear RNA associated)
- MDM2 (MDM2 proto-oncogene)
- MEPCE (methylphosphate capping enzyme)
- MTBP (MDM2 binding protein)
- NSMCE2 (NSE2 SUMO ligase component of SMC5/6 complex)
- PBX1 (PBX homeobox 1)
- PHOX2B (paired like homeobox 2B)
- PLCB1 (phospholipase C beta 1)
- PLK1 (polo like kinase 1)
- PLRG1 (pleiotropic regulator 1)
- PPP1R1C (protein phosphatase 1 regulatory inhibitor subunit 1C)
- PTEN (phosphatase and tensin homolog)
- RAB11A (RAB11A, member RAS oncogene family)
- RAD51B (RAD51 paralog B)
- RAD51C (RAD51 paralog C)
- RB1 (RB transcriptional corepressor 1)
- RCC2 (regulator of chromosome condensation 2)
- SIN3A (SIN3 transcription regulator family member A)
- SMC5 (structural maintenance of chromosomes 5)
- TMOD3 (tropomodulin 3)
- UBE2E2 (ubiquitin conjugating enzyme E2 E2)
- VPS4B (vacuolar protein sorting 4 homolog B)
- WNT10B (Wnt family member 10B)

Link: http://amigo.geneontology.org/amigo/term/GO:1901992
